Organism: Homo sapiens
Source: Human Phenotype Ontology gene annotations

Genes with this phenotype in their diseases (2):
- ABCC6 (ATP binding cassette subfamily C member 6): Generalized arterial calcification of infancy (ORPHA:51608, occasional)
- ENPP1 (ectonucleotide pyrophosphatase/phosphodiesterase 1): Generalized arterial calcification of infancy (ORPHA:51608, occasional)

Phenotype: Cortical nephrocalcinosis
The deposition of calcium salts in the parenchyma of the renal cortex (the outer portion of the kidney between the renal capsule and the renal medulla).
Identifier: HP:0012409
Parent terms: is a Nephrocalcinosis
